Organism: Homo sapiens
Source: miRecords validated targets

Validated targets (1):
- TJP1 (tight junction protein 1): PMID 18162065

microRNA: hsa-miR-212
